Organism: Rattus norvegicus
Source: miEAA, GO Annotations mature

microRNAs (1):
rno-miR-31a-5p

microRNA set: positive regulation of epithelial cell proliferation (GO:0050679)
